CLOCK (Homo sapiens): relations recorded in curated interaction databases

CLOCK interacts with ARNT (BioGRID) [PMID 9576906]; BHLHE41 (BioGRID) [PMID 23555304]; BMAL1 (IntAct/BioGRID/HPRD) [PMID 9989497, 11018023, 11439184, 14701734, 19922678, 20551151 and 9 more]; BMAL2 (IntAct/BioGRID/HPRD) [PMID 10864977, 11018023, 14701734, 28514442, 32296183, 33961781]; CAVIN1 (IntAct/BioGRID) [PMID 27173435]; CCDC93 (IntAct/BioGRID) [PMID 27173435]; CCHCR1 (IntAct/BioGRID) [PMID 27173435]; CCNL2 (BioGRID) [PMID 33961781]; CIART (IntAct/DIP) [PMID 24737000]; CIPC (IntAct/BioGRID) [PMID 23555304, 26186194, 28514442, 33961781]; CMAS (BioGRID) [PMID 33961781]; COG7 (BioGRID) [PMID 33961781]; CREBBP (BioGRID) [PMID 26164627]; CRY1 (IntAct/BioGRID) [PMID 23555304, 28388406, 32538895]; CRY2 (BioGRID) [PMID 23555304, 31155351]; CSNK1E (BioGRID) [PMID 23555304]; CSNK2B (BioGRID) [PMID 23555304]; DBP (BioGRID) [PMID 23555304]; DDA1 (BioGRID) [PMID 37689310]; DELEC1 (BioGRID) [PMID 23555304]; DZIP3 (IntAct/BioGRID) [PMID 27173435]; EIPR1 (IntAct/BioGRID) [PMID 27173435]; EP300 (BioGRID) [PMID 14645221]; EXOC1 (IntAct/BioGRID) [PMID 28514442, 33961781]; GIT2 (IntAct/BioGRID) [PMID 27173435].
CLOCK interacts with GOLGA5 (IntAct/BioGRID) [PMID 27173435]; GRIPAP1 (IntAct/BioGRID) [PMID 27173435]; H4C1 (BioGRID) [PMID 30804502]; H4C11 (BioGRID) [PMID 30804502]; H4C12 (BioGRID) [PMID 30804502]; H4C13 (BioGRID) [PMID 30804502]; H4C14 (BioGRID) [PMID 30804502]; H4C15 (BioGRID) [PMID 30804502]; H4C16 (BioGRID) [PMID 30804502]; H4C2 (BioGRID) [PMID 30804502]; H4C3 (BioGRID) [PMID 30804502]; H4C4 (BioGRID) [PMID 30804502]; H4C5 (BioGRID) [PMID 30804502]; H4C6 (BioGRID) [PMID 30804502]; H4C8 (BioGRID) [PMID 30804502]; H4C9 (BioGRID) [PMID 30804502]; HAUS6 (IntAct/BioGRID) [PMID 27173435]; HMG20A (IntAct/BioGRID) [PMID 27173435]; KAT2B (BioGRID) [PMID 14645221]; KDM1A (IntAct/BioGRID) [PMID 27173435]; KHDC4 (BioGRID) [PMID 33961781]; KMT2A (IntAct/DIP) [PMID 25751424]; MAX (IntAct/BioGRID) [PMID 27173435]; NCKAP5L (IntAct/BioGRID) [PMID 27173435]; NPAS2 (BioGRID) [PMID 23555304, 33961781].
CLOCK interacts with NPM1 (BioGRID) [PMID 11439184]; NR1D2 (BioGRID) [PMID 23555304]; NUF2 (IntAct/BioGRID) [PMID 27173435]; OIP5 (IntAct/BioGRID) [PMID 27173435]; PDE6A (BioGRID) [PMID 33961781]; PDE6B (BioGRID) [PMID 33961781]; PER2 (IntAct/BioGRID) [PMID 23555304, 24737000, 26496610]; PER3 (HPRD) [PMID 14701732]; PHF21A (IntAct/BioGRID) [PMID 27173435]; PHLDB3 (IntAct/BioGRID) [PMID 27173435]; PKN3 (IntAct/BioGRID) [PMID 27173435]; PML (BioGRID) [PMID 11439184]; POC1A (BioGRID) [PMID 33961781]; POC1B (BioGRID) [PMID 37689310]; PPP1CA (BioGRID) [PMID 23555304]; PPP1CB (BioGRID) [PMID 23555304]; PPP1CC (BioGRID) [PMID 23555304]; PPP2R1B (BioGRID) [PMID 23555304]; PPP2R5D (BioGRID) [PMID 23555304]; PPP2R5E (BioGRID) [PMID 23555304]; PRRC2A (BioGRID) [PMID 33961781]; PSMD9 (IntAct/BioGRID) [PMID 27173435]; PUM1 (BioGRID) [PMID 33961781]; RABEP1 (IntAct/BioGRID) [PMID 27173435]; RABGAP1L (IntAct/BioGRID) [PMID 27173435].
CLOCK interacts with RABGEF1 (IntAct/BioGRID) [PMID 27173435]; RARA (BioGRID) [PMID 11439184]; RCOR1 (IntAct/BioGRID) [PMID 27173435]; RHOA (BioGRID) [PMID 30287810]; RORB (BioGRID) [PMID 23555304]; RORC (BioGRID) [PMID 23555304]; RPRD1A (IntAct/BioGRID) [PMID 27173435]; RXRA (BioGRID) [PMID 11439184]; SIRT1 (BioGRID) [PMID 18662547]; SOX2 (IntAct/BioGRID) [PMID 23667531]; SRGAP3 (IntAct/BioGRID) [PMID 26186194, 28514442, 33961781]; STAG2 (IntAct) [PMID 29867216]; STUB1 (BioGRID) [PMID 32041778]; TDRD9 (BioGRID) [PMID 33961781]; TEKT4 (IntAct/BioGRID) [PMID 26186194, 28514442, 33961781]; TFAP4 (BioGRID) [PMID 19505873]; TFPT (IntAct/BioGRID) [PMID 27173435]; THAP11 (IntAct/BioGRID) [PMID 27173435]; TLE2 (BioGRID) [PMID 37689310]; TLE3 (BioGRID) [PMID 37689310]; TOP2A (BioGRID) [PMID 33961781]; TP53BP1 (IntAct) [PMID 29656893]; TUFT1 (IntAct/BioGRID) [PMID 27173435]; VPS50 (IntAct/BioGRID) [PMID 27173435]; VPS51 (IntAct/BioGRID) [PMID 27173435].
CLOCK interacts with VPS53 (IntAct/BioGRID) [PMID 27173435]; YEATS4 (IntAct/BioGRID) [PMID 27173435].
CLOCK is in a complex with BMAL1 (IntAct/CORUM) [PMID 9576906, 14681455, 23887727, 28388406]; BMAL2 (IntAct) [PMID 14681455, 23887727]; CRY1 (CORUM) [PMID 28388406].